# chordate embryonic development

Organism: Xenopus laevis
Source: Gene Ontology annotations
Aspect: biological process
Evidence codes: IEA electronic annotation; IEP expression pattern; IMP mutant phenotype; ISS sequence or structural similarity

The process whose specific outcome is the progression of the embryo over time, from zygote formation through a stage including a notochord and neural tube until birth or egg hatching.

Genes annotated directly (5):
- lrp6.L (LDL receptor related protein 6 L homeolog): acts upstream of or within, IEA
- pabpc1l.S (poly(A) binding protein, cytoplasmic 1-like S homeolog): acts upstream of or within, IEP PMID:11274061
- lhx1.L (LIM homeobox 1 L homeolog): acts upstream of or within, IMP PMID:7990959
- chrd.S (chordin, gene 1 S homeolog): acts upstream of or within, IMP PMID:17106888
- pabpc1l.L (poly(A) binding protein, cytoplasmic 1-like L homeolog): acts upstream of or within, ISS

Further genes annotated to more specific terms (81):
ripply2.2.S, irx3.L, sox8.L, lrp2.L, zic1.L, irx1.L, phactr4.S, pou5f3.2.L, hes4.L, pax7.L, sdc4.S, foxb1.S, id3.S, foxd3.L, sulf2.S, pef1.L, snai2.L, sox10.S, hey1.S, wnt1.L, irx5.L, zic2.S, foxd4l1.S, sox9.L, phactr4.L,
sulf1.L, foxa4.L, ctdspl.S, sulf1.S, mak.L, kbtbd8.S, zic4.L, zic5.S, hes4.S, nr6a1.S, sox10.L, dhrs3.L, adam11.L, id3.L, mturn.S, fgf8.L, tshz1.L, hes7.L, ripply2.S, snai1.S, pax3.L, sdc4.L, meis1.S, rfx2.S, pou5f3.3.L,
twist1.S, foxd3.S, gipc1.L, wnt8a.L, pbx1.S, foxi1.L, zic5.L, snai2.S, zic3.L, vangl2.L, nckap1.L, grem1.L, sobp.L, irx2.L, zic2.L, fgf9.S, clk1.L, pak3.L, fzd3.L, pax7.S, sulf2.L, sox8.S, otx2.S, zic4.S, sox9.S,
zic1.S, irx1.S, pqbp1.L, pax3.S, dvl2.L, klhl12.L

Identifier: GO:0043009
Parent terms: is a embryo development ending in birth or egg hatching
Child terms with annotated genes: somitogenesis (5); neural plate development (9); neural crest formation (41); neural tube development (27); embryonic skeletal system development (7); pharyngeal system development (1)
